# positive regulation of arginase activity (GO:0150072)

Organism: Homo sapiens
Source: miEAA, GO Annotations indirect mature

microRNAs (23):
- hsa-miR-1224-3p
- hsa-miR-1260a
- hsa-miR-1260b
- hsa-miR-130b-5p
- hsa-miR-3121-5p
- hsa-miR-3679-3p
- hsa-miR-4659a-3p
- hsa-miR-4659b-3p
- hsa-miR-4753-3p
- hsa-miR-4768-5p
- hsa-miR-511-5p
- hsa-miR-532-3p
- hsa-miR-5691
- hsa-miR-630
- hsa-miR-6805-3p
- hsa-miR-6817-3p
- hsa-miR-6830-3p
- hsa-miR-6833-3p
- hsa-miR-6873-3p
- hsa-miR-6875-3p
- hsa-miR-6885-3p
- hsa-miR-7110-3p
- hsa-miR-942-5p
